# Chemotherapy-Related Cognitive Impairment

Organism: Rattus norvegicus
Source: Rat Genome Database disease ontology annotations
Evidence codes: IEP expression pattern

The diminished or impaired mental and/or intellectual function associated with the chemical treatment of cancer. (MESH)

Genes annotated directly (4):
- Il1b (interleukin 1 beta): treatment, IEP PMID:36708885
- Hmgb1 (high mobility group box 1): treatment, IEP PMID:36708885
- Ager (advanced glycosylation end product-specific receptor): treatment, IEP PMID:36708885
- Rela (RELA proto-oncogene, NF-kB subunit): treatment, IEP PMID:36708885

Identifier: DOID:9001749
Synonyms: Chemobrain; Chemo-Fog; Chemotherapy-Induced Cognitive Dysfunction; Chemotherapy-Induced Cognitive Impairment; Chemotherapy-Related Cognitive Dysfunction
Parent terms: is a Cognitive Dysfunction; is a Drug-Related Side Effects and Adverse Reactions
